# pyruvate transmembrane transport

Organism: Drosophila melanogaster
Source: Gene Ontology annotations
Aspect: biological process
Evidence codes: IEA electronic annotation

The directed movement of pyruvate across a membrane.

Genes annotated directly (2):
- Indy-2 (I'm not dead yet 2): involved in, IEA
- Indy (I'm not dead yet): involved in, IEA

Further genes annotated to more specific terms (5):
- hrm (hermes)
- CG9396 (uncharacterized protein)
- CG32832 (uncharacterized protein)
- Mpc1 (Mitochondrial pyruvate carrier)
- CG9399 (uncharacterized protein)

Identifier: GO:1901475
Synonyms: pyruvate membrane transport
Parent terms: is a pyruvate transport; is a carboxylic acid transmembrane transport
Child terms with annotated genes: plasma membrane pyruvate transport (1); pyruvate import into mitochondria (4)
